GO term: condensed nuclear chromosome
Species: Xenopus tropicalis
Database: Gene Ontology annotations
Description: A highly compacted molecule of DNA and associated proteins resulting in a cytologically distinct nuclear chromosome.
Identifier: GO:0000794
Parent terms: is a nuclear chromosome; is a condensed chromosome
Child terms with annotated genes: checkpoint clamp complex (4); synaptonemal structure (14)
Aspect: cellular component
Evidence codes: IBA biological aspect of ancestor; IEA electronic annotation

Genes annotated directly (1):
- shoc1 (shortage in chiasmata 1): located in, IEA | is active in, IBA

Genes annotated directly: is active in, IBA (5):
- rad50 (RAD50 homolog, double strand break repair protein)
- dmc1 (DNA meiotic recombinase 1)
- rad51 (RAD51 recombinase)
- psmc3ip (PSMC3 interacting protein)
- iho1 (interactor of HORMAD1 1)

Further genes annotated to more specific terms (18):
- kash5 (KASH domain containing 5)
- sycp3 (synaptonemal complex protein 3)
- mei4 (meiosis-specific 4 homolog (S. cerevisiae))
- sycp1 (synaptonemal complex protein 1)
- ccnb1ip1 (cyclin B1 interacting protein 1, E3 ubiquitin protein ligase)
- syce1 (synaptonemal complex central element protein 1)
- six6os1 (six6 opposite strand transcript 1)
- rnf212 (ring finger protein 212)
- sycp2 (synaptonemal complex protein 2)
- syce2 (synaptonemal complex central element protein 2)
- rad1 (RAD1 checkpoint DNA exonuclease)
- rnf212b (ring finger protein 212B)
- tex11 (testis expressed 11)
- hus1 (HUS1 checkpoint clamp component)
- sycp2l (synaptonemal complex protein 2 like)
- hormad1 (HORMA domain containing 1)
- rad9a (RAD9 checkpoint clamp component A)
- rad9b (RAD9 checkpoint clamp component B)
